# hereditary spastic paraplegia 57

Organism: Danio rerio
Source: Alliance of Genome Resources disease annotations
Evidence codes: IEA electronic annotation

A hereditary spastic paraplegia that has material basis in mutation in the TFG gene on chromosome 3q12.

Associated genes (1):
- tfg (trafficking from ER to golgi regulator): implicated via orthology, IEA based on TFG (Hsa)

Identifier: DOID:0110809
Synonyms: autosomal recessive spastic paraplegia 57; autosomal recessive spastic paraplegia type 57; SPG57
Parent terms: is a autosomal recessive disease; is a hereditary spastic paraplegia
